Organism: Homo sapiens
Source: DGIdb

Targets (5):
- ATXN2 (ataxin 2): DTC
- DRD1 (dopamine receptor D1): agonist; DTC, GuideToPharmacology
- KDM4E (lysine demethylase 4E): DTC
- THPO (thrombopoietin): DTC
- TP53 (tumor protein p53): DTC

Compound: A77636
